Set: PMC6387042 F1
Species: Homo sapiens
Database: Enrichr library PFOCR Pathways 2023
Study: PMC6387042
Set type: genes read from a pathway figure of a published paper
Resource: https://pfocr.wikipathways.org/

Genes (10):
DEPTOR, ELF3, GRB10, MLST8, MTOR, PTEN, RHEB, RICTOR, STAT3, TSC2
